Guide to Pharmacology Chemical Ligands of Receptors
Organism: Homo sapiens
Source: Harmonizome
Chemical ligand-receptor interactions curated by experts

[11C]WAY100635: HTR1A
[Lys15 Arg16 Leu27]VIP-(1–7)/GRF-(8–27)-NH2: ADCYAP1R1, VIPR1, VIPR2
[125I]neuromedin U-8 (pig): NMUR1, NMUR2
[3H]CPP: GRIN1, GRIN2A, GRIN2B, GRIN2C, GRIN2D
[3H]methotrexate: SLC19A1, SLC46A1
[3H]pirenzepine: CHRM1
L-368 930: OXTR
R-(-)-6-methyl-2 4-disubstituted pyridazin-3(2H)-one: FPR1
[3H]U46619: TBXA2R
[Pro9]SP: TACR1
[D-Arg1 D-Trp7 9 Leu11]substance P: GRPR
[125I]SB-236636: PPARG
L-367 773: OXTR
(D-Thr6 D-Trp8 9)galanin(1-15)ol: GALR2, GALR3
[3H]darifenacin: CHRM1, CHRM3
2-methyl-2-propanyl 1'-(3-pyridinyl)-4 4'-bipiperidine-1-carboxylate: GPR119
SB 714786: HTR1A, HTR1B, HTR1D
[125I]Tyr11-SRIF-14: SSTR1, SSTR2, SSTR4, SSTR5
[Trp7 β-Ala8] neurokinin A-(4-10): TACR3
[125I]OH-LVA: AVPR1A
p-[18F]MPPF: HTR1A
methyl (3R 5S 6E)-7-[3-bromo-4 5-bis(4-fluorophenyl)-2-(propan-2-yl)-1H-pyrrol-1-yl]-3 5-dihydroxyhept-6-enoate: HMGCR
[125I]H3 relaxin: RXFP3, RXFP4
UDP: GPR17, KCNJ8, P2RY14, P2RY6
  A pyrimidine ribonucleoside 5'-diphosphate that has formula C9H14N2O12P2. (Chemical Entities of Biological Interest Ontology, CHEBI_17659)
[3H]MRS2279: P2RY1
Ro-26-9228: VDR
[Ala11 D-Leu15]orexin-B: HCRTR1, HCRTR2
5PAM523: GRM5
[3H]LTB4: LTB4R, LTB4R2
[3H]BQ123: EDNRA
